Phenotype: recycling endosome
Species: Drosophila melanogaster
Database: FlyBase phenotype annotations (phenotypic class, or the anatomical structure affected)

Genes whose perturbation gives this phenotype (1):
- Sec5 (Secretory 5): Sec5<E10> (somatic clone) PMID:16224820
